oligo-1,6-glucosidase activity
Homo sapiens, Gene Ontology annotations

Catalysis of the hydrolysis of (1->6)-alpha-D-glucosidic linkages in some oligosaccharides produced from starch and glycogen by alpha-amylase, and in isomaltose. Releases a free alpha-D-glucose.

Identifier: GO:0004574
Parent terms: is a alpha-glucosidase activity
Aspect: molecular function
Evidence codes: EXP inferred from experiment; IDA direct assay; IEA electronic annotation

Genes annotated directly (3):
- SI (sucrase-isomaltase): enables, IDA PMID:20356844; IDA PMID:27480812; IEA
- MGAM (maltase-glucoamylase): enables, EXP PMID:27480812; IEA
- MGAM2 (maltase-glucoamylase 2 (putative)): enables, IEA
